Organism: Canis lupus familiaris
Source: Gene Ontology annotations
Aspect: biological process
Evidence codes: IEA electronic annotation

Genes annotated directly (1):
- CD63 (CD63 molecule): involved in, IEA

Further genes annotated to more specific terms (5):
- RAB32 (RAB32, member RAS oncogene family)
- BLOC1S3 (biogenesis of lysosomal organelles complex 1 subunit 3)
- RAB38 (RAB38, member RAS oncogene family)
- BLOC1S5 (biogenesis of lysosomal organelles complex 1 subunit 5)
- ANKRD27 (ankyrin repeat domain 27)

GO term: pigment granule maturation
Steps required to form a membrane-bounded organelle into a pigment granule containing pigment. Maturation is a developmental process, independent of morphogenetic (shape) change, that is required for a cell or structure to attain its fully functional state.
Identifier: GO:0048757
Parent terms: is a developmental maturation; is a cellular pigment accumulation; part of pigment cell differentiation
Child terms with annotated genes: endosome to pigment granule transport (6)
